Relations of Homo sapiens ELAVL1 in curated interaction databases, through Pathway Commons (part 2 of 3)

ELAVL1 interacts with HMG20A (BioGRID) [PMID 19322201]; HMGB2 (BioGRID) [PMID 19322201]; HMGN2P46 (BioGRID) [PMID 19322201]; HMOX1 (BioGRID) [PMID 19322201]; HNRNPA0 (BioGRID) [PMID 19322201]; HNRNPA1 (IntAct/BioGRID/HPRD) [PMID 15848144, 19322201, 22446626, 25324306, 26496610, 29395067 and 3 more]; HNRNPA2B1 (BioGRID/HPRD) [PMID 15848144, 26344197, 29395067, 35271311, 35831314]; HNRNPA3 (BioGRID/HPRD) [PMID 15848144, 29395067, 35831314]; HNRNPAB (BioGRID) [PMID 29395067]; HNRNPC (BioGRID/HPRD) [PMID 15848144, 19322201, 29395067, 35271311]; HNRNPD (BioGRID) [PMID 26318153, 29395067, 35271311, 35831314]; HNRNPDL (BioGRID) [PMID 19322201, 29395067]; HNRNPF (BioGRID) [PMID 19322201, 29395067]; HNRNPH1 (BioGRID) [PMID 19322201, 35271311]; HNRNPH3 (BioGRID) [PMID 29395067]; HNRNPK (IntAct/BioGRID/HPRD) [PMID 15848144, 22365833, 29395067, 29931370]; HNRNPL (BioGRID/HPRD) [PMID 15848144, 19322201, 29395067, 35271311]; HNRNPM (BioGRID) [PMID 29395067]; HNRNPR (BioGRID/HPRD) [PMID 15848144, 29395067]; HNRNPU (BioGRID/HPRD) [PMID 12855701, 15848144, 29395067, 35271311, 35831314]; HNRNPUL1 (BioGRID) [PMID 19322201, 29395067]; HNRNPUL2 (BioGRID) [PMID 29395067]; HOTAIR (BioGRID) [PMID 24326307]; HOXA5 (BioGRID) [PMID 19322201]; HOXC11 (BioGRID) [PMID 19322201].
ELAVL1 interacts with HP (BioGRID) [PMID 19322201]; HPX (DIP) [PMID 21209336]; HRK (BioGRID) [PMID 19322201]; HSD17B10 (IntAct/BioGRID) [PMID 29128334]; HSD17B11 (BioGRID) [PMID 19322201]; HSPA1A (BioGRID) [PMID 19322201]; HSPA1B (BioGRID) [PMID 19322201]; HSPA7 (BioGRID) [PMID 19322201]; HSPD1 (BioGRID) [PMID 35831314]; ICE2 (BioGRID) [PMID 19322201]; ICMT (BioGRID) [PMID 19322201]; IDE (BioGRID) [PMID 35831314]; IDH1 (BioGRID) [PMID 19322201]; IER2 (BioGRID) [PMID 19322201]; IER3IP1 (BioGRID) [PMID 19322201]; IFI44L (HPRD) [PMID 15848144]; IFI6 (BioGRID) [PMID 19322201]; IFIT5 (BioGRID) [PMID 19322201]; IFNGR2 (BioGRID) [PMID 19322201]; IFT74 (BioGRID) [PMID 19322201]; IGF2BP1 (IntAct/BioGRID) [PMID 19029303, 26265008, 35271311]; IGF2BP2 (BioGRID) [PMID 19322201, 29395067]; IGF2BP3 (BioGRID) [PMID 19322201, 35031058]; IGF2R (BioGRID) [PMID 19322201]; IGIP (BioGRID) [PMID 19322201].
ELAVL1 interacts with IKBIP (BioGRID) [PMID 19322201]; IL13RA1 (BioGRID) [PMID 19322201]; IL1B (BioGRID) [PMID 19322201]; IL7R (BioGRID) [PMID 23151878]; ILF2 (BioGRID) [PMID 29395067]; ILF3 (BioGRID) [PMID 29395067, 35271311]; ILRUN (BioGRID) [PMID 19322201]; IMPA1 (BioGRID) [PMID 19322201]; ING1 (BioGRID) [PMID 19322201]; ING3 (BioGRID) [PMID 19322201]; INHBE (BioGRID) [PMID 19322201]; INO80C (BioGRID) [PMID 19322201]; INPP4B (BioGRID) [PMID 19322201]; INS (BioGRID) [PMID 32457219]; INSIG1 (BioGRID) [PMID 19322201]; INTS3 (BioGRID) [PMID 19322201]; IQCB1 (BioGRID) [PMID 19322201]; IQGAP3 (BioGRID) [PMID 19322201]; IQSEC2 (BioGRID) [PMID 19322201]; IRF2BP2 (BioGRID) [PMID 19322201]; IRF2BPL (BioGRID) [PMID 19322201]; IRF9 (BioGRID) [PMID 19322201]; IRS2 (BioGRID) [PMID 19322201]; IRX1 (BioGRID) [PMID 19322201]; ISCA1 (BioGRID) [PMID 19322201].
ELAVL1 interacts with ISG15 (BioGRID) [PMID 16009940]; ISOC1 (BioGRID) [PMID 19322201]; ITCH (BioGRID) [PMID 19322201]; ITFG1 (BioGRID) [PMID 25437307]; ITGB1 (BioGRID) [PMID 19322201]; ITPKB (BioGRID) [PMID 19322201]; IVNS1ABP (BioGRID) [PMID 23825951]; JADE3 (BioGRID) [PMID 19322201]; JARID2 (BioGRID) [PMID 19322201]; JDP2 (BioGRID) [PMID 19322201]; JOSD1 (BioGRID) [PMID 19322201]; JPH1 (BioGRID) [PMID 19322201]; JUN (IntAct) [PMID 25609649]; JUND (BioGRID) [PMID 19322201]; KAT6A (BioGRID) [PMID 19322201]; KATNAL1 (BioGRID) [PMID 19322201]; KATNBL1 (BioGRID) [PMID 19322201]; KAZN (BioGRID) [PMID 19322201]; KCNAB1 (BioGRID) [PMID 19322201]; KCNK1 (BioGRID) [PMID 19322201]; KCTD9 (BioGRID) [PMID 19322201]; KDELR2 (BioGRID) [PMID 19322201]; KDM2A (BioGRID) [PMID 19322201]; KDM3B (BioGRID) [PMID 19322201]; KDM5B (BioGRID) [PMID 19322201].
ELAVL1 interacts with KDSR (BioGRID) [PMID 19322201]; KHDRBS1 (BioGRID) [PMID 29395067]; KHDRBS3 (BioGRID) [PMID 29395067]; KHSRP (BioGRID) [PMID 19322201, 29395067]; KIAA2013 (BioGRID) [PMID 19322201]; KIF11 (BioGRID) [PMID 19322201]; KIF14 (BioGRID) [PMID 31586073]; KIF1B (BioGRID) [PMID 19322201]; KIF20A (BioGRID) [PMID 31586073]; KIF20B (BioGRID) [PMID 19322201]; KIF21A (BioGRID) [PMID 19322201]; KIF23 (BioGRID) [PMID 31586073]; KLF11 (BioGRID) [PMID 19322201]; KLF2 (BioGRID) [PMID 19322201]; KLF5 (BioGRID) [PMID 19322201]; KLF9 (BioGRID) [PMID 19322201]; KLHL24 (BioGRID) [PMID 19322201]; KLHL3 (BioGRID) [PMID 19322201]; KLHL8 (BioGRID) [PMID 19322201]; KMT2C (BioGRID) [PMID 19322201]; KMT2E (BioGRID) [PMID 19322201]; KMT5A (BioGRID) [PMID 19322201]; KPNA1 (HPRD) [PMID 15342649]; KPNA4 (BioGRID) [PMID 19322201]; KPNA6 (BioGRID) [PMID 19322201].
ELAVL1 interacts with KPNB1 (BioGRID/HPRD) [PMID 15342649, 19322201]; KRAS (BioGRID) [PMID 19322201]; KRCC1 (BioGRID) [PMID 19322201]; KRT10 (BioGRID) [PMID 22939629]; L1TD1 (IntAct) [PMID 25702638]; LACTB (BioGRID) [PMID 19322201]; LAMC1 (BioGRID) [PMID 19322201]; LAMP1 (BioGRID) [PMID 19322201]; LAMP2 (BioGRID) [PMID 19322201]; LAMTOR1 (BioGRID) [PMID 19322201]; LAMTOR3 (BioGRID) [PMID 19322201]; LAPTM4A (BioGRID) [PMID 19322201]; LARP1 (BioGRID) [PMID 19322201]; LARP1B (BioGRID) [PMID 19322201]; LARP4 (BioGRID) [PMID 19322201]; LARP4B (BioGRID) [PMID 19322201]; LARP7 (BioGRID) [PMID 29845934]; LATS2 (BioGRID) [PMID 19322201]; LCLAT1 (BioGRID) [PMID 19322201]; LCN2 (DIP) [PMID 21209336]; LDAF1 (BioGRID) [PMID 19322201]; LDHAL6A (BioGRID) [PMID 19322201]; LDLRAD3 (BioGRID) [PMID 19322201]; LEPROT (BioGRID) [PMID 19322201]; LEPROTL1 (BioGRID) [PMID 19322201].
ELAVL1 interacts with LGALSL (BioGRID) [PMID 19322201]; LIMCH1 (BioGRID) [PMID 19322201]; LIMK1 (BioGRID) [PMID 19322201]; LIN54 (BioGRID) [PMID 19322201]; LIN7C (BioGRID) [PMID 19322201]; LINC00272 (BioGRID) [PMID 19322201]; LINC00632 (BioGRID) [PMID 36527092]; LINS1 (BioGRID) [PMID 19322201]; LIPA (BioGRID) [PMID 19322201]; LITAF (BioGRID) [PMID 19322201]; LLGL1 (BioGRID) [PMID 19322201]; LMAN1 (BioGRID) [PMID 19322201]; LMNA (BioGRID) [PMID 25948554]; LMNB1 (BioGRID) [PMID 19322201]; LMNB2 (BioGRID) [PMID 19322201]; LNPK (BioGRID) [PMID 19322201]; LONP2 (BioGRID) [PMID 19322201]; LPCAT1 (BioGRID) [PMID 19322201]; LPCAT4 (BioGRID) [PMID 19322201]; LPGAT1 (BioGRID) [PMID 19322201]; LPP (BioGRID) [PMID 19322201]; LRATD2 (BioGRID) [PMID 19322201]; LRRC1 (BioGRID) [PMID 19322201]; LRRC37B (BioGRID) [PMID 19322201]; LRRC47 (BioGRID) [PMID 19322201].
ELAVL1 interacts with LRRC51 (BioGRID) [PMID 19322201]; LRRC8A (BioGRID) [PMID 19322201]; LRRFIP2 (BioGRID) [PMID 19322201]; LRRK2 (IntAct) [PMID 31046837]; LRTOMT (BioGRID) [PMID 19322201]; LSM11 (BioGRID) [PMID 19322201]; LSM14A (BioGRID) [PMID 19322201]; LTA4H (BioGRID) [PMID 19322201]; LTO1 (BioGRID) [PMID 19322201]; LUC7L2 (BioGRID) [PMID 19322201]; LYN (BioGRID) [PMID 19322201]; LYPLA1 (BioGRID) [PMID 19322201]; LZTFL1 (BioGRID) [PMID 19322201]; MACIR (BioGRID) [PMID 19322201]; MAD2L1 (BioGRID) [PMID 29931370]; MAEL (BioGRID) [PMID 24189637]; MAK16 (BioGRID) [PMID 19322201]; MAL2 (BioGRID) [PMID 19322201]; MALAT1 (BioGRID) [PMID 28973437]; MANBAL (BioGRID) [PMID 19322201]; MAP1LC3A (IntAct) [PMID 20562859]; MAP1LC3B (IntAct) [PMID 20562859]; MAP2K1 (BioGRID) [PMID 19322201]; MAP2K7 (BioGRID) [PMID 19322201]; MAP3K12 (BioGRID) [PMID 19322201].
ELAVL1 interacts with MAP3K20 (BioGRID) [PMID 19322201]; MAP4K5 (BioGRID) [PMID 19322201]; MAPK6 (BioGRID) [PMID 19322201]; MAPKAPK2 (BioGRID) [PMID 19322201]; MAPT (IntAct) [PMID 35063084]; MARCHF2 (BioGRID) [PMID 19322201]; MARCHF6 (BioGRID) [PMID 19322201]; MARCKS (BioGRID) [PMID 19322201]; MARCKSL1 (BioGRID) [PMID 19322201]; MARF1 (BioGRID) [PMID 19322201]; MARVELD2 (BioGRID) [PMID 19322201]; MAT2A (BioGRID) [PMID 19322201]; MAT2B (BioGRID) [PMID 19322201]; MATCAP2 (BioGRID) [PMID 19322201]; MATR3 (BioGRID) [PMID 29395067, 29511296, 29884807]; MBD3 (BioGRID) [PMID 19322201]; MBD6 (BioGRID) [PMID 19322201]; MBNL1 (BioGRID) [PMID 29395067]; MBNL2 (BioGRID) [PMID 19322201]; MCM4 (BioGRID) [PMID 19322201]; MCU (BioGRID) [PMID 19322201]; MDC1 (BioGRID) [PMID 19322201]; MEAF6 (BioGRID) [PMID 19322201]; MECOM (BioGRID) [PMID 19322201]; MECP2 (BioGRID) [PMID 19322201].
ELAVL1 interacts with MED1 (BioGRID) [PMID 19322201]; MED20 (BioGRID) [PMID 19322201]; MED21 (BioGRID) [PMID 19322201]; MED23 (BioGRID) [PMID 19322201]; MED28 (BioGRID) [PMID 19322201]; MED4 (BioGRID) [PMID 19322201]; MEN1 (BioGRID) [PMID 35850772]; MEPCE (BioGRID) [PMID 29845934]; METTL25B (BioGRID) [PMID 19322201]; METTL2A (BioGRID) [PMID 19322201]; MEX3C (BioGRID) [PMID 19322201]; MEX3D (BioGRID) [PMID 19322201]; MFSD13A (BioGRID) [PMID 19322201]; MFSD14A (BioGRID) [PMID 19322201]; MFSD14B (BioGRID) [PMID 19322201]; MGRN1 (BioGRID) [PMID 19322201]; MGST3 (BioGRID) [PMID 19322201]; MICB (BioGRID) [PMID 19322201]; MID1 (BioGRID) [PMID 19322201]; MIDEAS (BioGRID) [PMID 19322201]; MIDN (BioGRID) [PMID 19322201]; MIER1 (BioGRID) [PMID 19322201]; MIGA1 (BioGRID) [PMID 19322201]; MIR16-1 (BioGRID) [PMID 22049153]; MIR1915HG (BioGRID) [PMID 19322201].
ELAVL1 interacts with MIR29A (BioGRID) [PMID 23901138]; MIR600HG (BioGRID) [PMID 19322201]; MIRLET7B (BioGRID) [PMID 24326307]; MIRLET7I (BioGRID) [PMID 24326307]; MIS18BP1 (BioGRID) [PMID 19322201]; MITF (BioGRID) [PMID 19322201]; MIX23 (BioGRID) [PMID 19322201]; MKI67 (HPRD) [PMID 15848144]; MKLN1 (BioGRID) [PMID 19322201]; MKNK2 (BioGRID) [PMID 19322201]; MKRN1 (BioGRID) [PMID 26265008, 31640799]; MKX (BioGRID) [PMID 19322201]; MLEC (BioGRID) [PMID 19322201]; MLLT10 (BioGRID) [PMID 19322201]; MLLT6 (BioGRID) [PMID 19322201]; MMD (BioGRID) [PMID 19322201]; MMGT1 (BioGRID) [PMID 19322201]; MNT (BioGRID) [PMID 19322201]; MOB3A (BioGRID) [PMID 19322201]; MOB3B (BioGRID) [PMID 19322201]; MOCS3 (DIP) [PMID 21209336]; MORF4L1 (BioGRID) [PMID 19322201]; MOSPD2 (IntAct/BioGRID) [PMID 19322201, 29858488]; MOV10 (BioGRID) [PMID 29395067]; MPV17L (BioGRID) [PMID 19322201].
ELAVL1 interacts with MPZL1 (BioGRID) [PMID 19322201]; MRGBP (BioGRID) [PMID 19322201]; MRPL15 (BioGRID) [PMID 29395067]; MRPL37 (BioGRID) [PMID 29395067]; MRPL39 (BioGRID) [PMID 29395067]; MRPL4 (BioGRID) [PMID 29395067]; MRPL45 (BioGRID) [PMID 29395067]; MRPS10 (BioGRID) [PMID 19322201]; MRPS14 (BioGRID) [PMID 29395067]; MRPS16 (BioGRID) [PMID 19322201, 29395067]; MRPS18B (BioGRID) [PMID 29395067]; MRPS2 (BioGRID) [PMID 29395067]; MRPS22 (BioGRID) [PMID 29395067]; MRPS23 (BioGRID) [PMID 29395067]; MRPS24 (BioGRID) [PMID 29395067]; MRPS25 (BioGRID) [PMID 29395067]; MRPS26 (BioGRID) [PMID 29395067]; MRPS27 (BioGRID) [PMID 19322201, 29395067]; MRPS30 (BioGRID) [PMID 29395067]; MRPS31 (BioGRID) [PMID 29395067]; MRPS34 (BioGRID) [PMID 29395067]; MRPS35 (BioGRID) [PMID 29395067]; MRPS5 (BioGRID) [PMID 29395067]; MRPS6 (BioGRID) [PMID 29395067]; MRPS7 (BioGRID) [PMID 29395067].
ELAVL1 interacts with MRPS9 (BioGRID) [PMID 29395067]; MSANTD3 (BioGRID) [PMID 19322201]; MSMO1 (BioGRID) [PMID 19322201]; MSN (BioGRID) [PMID 19322201]; MSRB2 (BioGRID) [PMID 19322201]; MT1X (BioGRID) [PMID 19322201]; MTA1 (BioGRID) [PMID 19322201]; MTA2 (BioGRID) [PMID 19322201]; MTA3 (BioGRID) [PMID 19322201]; MTAP (BioGRID) [PMID 19322201]; MTCP1 (BioGRID) [PMID 19322201]; MTF2 (BioGRID) [PMID 19322201]; MTFMT (BioGRID) [PMID 19322201]; MTHFD2 (BioGRID) [PMID 19322201]; MTMR2 (BioGRID) [PMID 19322201]; MTMR4 (BioGRID) [PMID 19322201]; MTMR6 (BioGRID) [PMID 19322201]; MTMR9 (BioGRID) [PMID 19322201]; MTPAP (BioGRID) [PMID 19322201]; MTPN (BioGRID) [PMID 19322201]; MTR (BioGRID) [PMID 19322201]; MTRR (BioGRID) [PMID 19322201]; MTURN (BioGRID) [PMID 19322201]; MXRA7 (BioGRID) [PMID 19322201]; MYADM (BioGRID) [PMID 19322201].
ELAVL1 interacts with MYBPH (BioGRID) [PMID 19322201]; MYC (BioGRID) [PMID 19322201, 29467282, 35013218, 36424410]; MYCN (BioGRID) [PMID 35013218]; MYNN (BioGRID) [PMID 19322201]; MYO5C (BioGRID) [PMID 19322201]; NAA25 (BioGRID) [PMID 19322201]; NAB1 (BioGRID) [PMID 19322201]; NABP1 (BioGRID) [PMID 19322201]; NADK2 (BioGRID) [PMID 19322201]; NAP1L1 (BioGRID) [PMID 19322201]; NAP1L4 (BioGRID) [PMID 19322201]; NAPA (IntAct) [PMID 28877994]; NAPB (BioGRID) [PMID 19322201]; NAPG (IntAct/BioGRID) [PMID 19322201, 28877994]; NAV1 (BioGRID) [PMID 19322201]; NCBP1 (IntAct) [PMID 32960270]; NCBP3 (IntAct) [PMID 32960270]; NCCRP1 (BioGRID) [PMID 19322201]; NCL (BioGRID/HPRD) [PMID 15848144, 19322201]; NCOA3 (BioGRID) [PMID 19322201]; NCOA5 (BioGRID) [PMID 29395067]; NCS1 (BioGRID) [PMID 19322201]; NCSTN (BioGRID) [PMID 19322201]; NDFIP2 (BioGRID) [PMID 19322201]; NDRG3 (BioGRID) [PMID 19322201].
ELAVL1 interacts with NDUFA9 (BioGRID) [PMID 22939629]; NDUFC2 (BioGRID) [PMID 19322201]; NEDD4L (BioGRID) [PMID 19322201]; NEIL2 (BioGRID) [PMID 19322201]; NEIL3 (BioGRID) [PMID 35031058]; NEK2 (BioGRID) [PMID 29931370]; NEK4 (IntAct/BioGRID) [PMID 25798074]; NEMP1 (BioGRID) [PMID 19322201]; NEO1 (BioGRID) [PMID 19322201]; NET1 (BioGRID) [PMID 19322201]; NETO2 (BioGRID) [PMID 19322201]; NEURL1 (BioGRID) [PMID 19322201]; NFIA (BioGRID) [PMID 19322201]; NFIB (BioGRID) [PMID 19322201]; NFIC (BioGRID) [PMID 19322201]; NFKB1 (IntAct) [PMID 25609649]; NFX1 (BioGRID) [PMID 31059266]; NFYC (BioGRID) [PMID 19322201]; NHLH1 (BioGRID) [PMID 19322201]; NIN (BioGRID) [PMID 19322201]; NIP7 (BioGRID) [PMID 19322201]; NIPAL3 (BioGRID) [PMID 19322201]; NKAPD1 (BioGRID) [PMID 19322201]; NKTR (BioGRID) [PMID 19322201]; NKX3-1 (IntAct/DIP) [PMID 27339988].
ELAVL1 interacts with NLE1 (BioGRID) [PMID 37689310]; NLGN2 (BioGRID) [PMID 19322201]; NLK (BioGRID) [PMID 19322201]; NMRAL1 (BioGRID) [PMID 31796584]; NOLC1 (HPRD) [PMID 15848144]; NONO (BioGRID/HPRD) [PMID 15848144, 19322201, 29395067]; NOP2 (HPRD) [PMID 15848144]; NOS3 (IntAct/BioGRID) [PMID 21163940]; NPLOC4 (BioGRID) [PMID 19322201]; NPM1 (HPRD) [PMID 15848144]; NPTX1 (BioGRID) [PMID 19322201]; NR2C2 (BioGRID) [PMID 30463901]; NR2F1 (BioGRID) [PMID 19322201]; NR3C1 (DIP/BioGRID) [PMID 19322201, 27339988]; NR4A2 (BioGRID) [PMID 19322201]; NR5A1 (IntAct/BioGRID) [PMID 19322201, 24635384]; NRAS (BioGRID) [PMID 19322201]; NREP (BioGRID) [PMID 19322201]; NRIP1 (BioGRID) [PMID 19322201]; NRIP3 (BioGRID) [PMID 19322201]; NSUN2 (DIP) [PMID 21209336]; NSUN4 (BioGRID) [PMID 19322201]; NSUN6 (BioGRID) [PMID 19322201]; NT5DC3 (BioGRID) [PMID 19322201]; NTRK1 (BioGRID) [PMID 25921289].
ELAVL1 interacts with NUAK1 (BioGRID) [PMID 19322201]; NUAK2 (BioGRID) [PMID 19322201]; NUCKS1 (BioGRID) [PMID 19322201]; NUDT21 (BioGRID) [PMID 29395067]; NUDT3 (BioGRID) [PMID 19322201]; NUFIP2 (BioGRID) [PMID 19322201]; NUP62CL (BioGRID) [PMID 19322201]; NUP93 (BioGRID) [PMID 19322201]; NUPR1 (BioGRID) [PMID 32780723]; NUSAP1 (BioGRID) [PMID 19322201]; NUTF2 (BioGRID) [PMID 19322201]; NUTM1 (BioGRID) [PMID 19322201]; NXN (BioGRID) [PMID 19322201]; NXT2 (BioGRID) [PMID 19322201]; OASL (IntAct/BioGRID) [PMID 30833792]; OAZ2 (BioGRID) [PMID 19322201]; OBI1 (BioGRID) [PMID 19322201]; OBSL1 (BioGRID) [PMID 24711643]; OCIAD1 (BioGRID) [PMID 22939629]; OCRL (IntAct/BioGRID) [PMID 19322201, 25107275]; ODF2 (BioGRID) [PMID 19322201]; OGA (BioGRID) [PMID 19322201]; OGT (DIP) [PMID 21209336]; OLR1 (BioGRID) [PMID 19322201]; OPA1 (BioGRID) [PMID 19322201].
ELAVL1 interacts with OPTN (BioGRID) [PMID 33545068]; OR14I1 (BioGRID) [PMID 19322201]; OR6T1 (BioGRID) [PMID 19322201]; ORMDL3 (BioGRID) [PMID 19322201]; OSBP (BioGRID) [PMID 19322201]; OSBP2 (BioGRID) [PMID 19322201]; OSBPL11 (BioGRID) [PMID 19322201]; OSBPL2 (BioGRID) [PMID 19322201]; OSBPL3 (BioGRID) [PMID 19322201]; OSGIN2 (BioGRID) [PMID 19322201]; OSR2 (BioGRID) [PMID 19322201]; OSTF1 (BioGRID) [PMID 19322201]; OSTM1 (BioGRID) [PMID 19322201]; OTUD6B (BioGRID) [PMID 19322201]; OTULIN (BioGRID) [PMID 19322201]; OTULINL (BioGRID) [PMID 19322201]; OXSR1 (BioGRID) [PMID 19322201]; P4HA1 (BioGRID) [PMID 19322201]; PABPC1 (BioGRID) [PMID 19322201]; PABPC4 (BioGRID) [PMID 19322201, 29395067]; PABPN1 (BioGRID) [PMID 19322201]; PAIP2 (HPRD) [PMID 15175342]; PAK2 (BioGRID) [PMID 19322201]; PALLD (BioGRID) [PMID 35831314]; PAN2 (BioGRID) [PMID 23398456].
ELAVL1 interacts with PAN3 (BioGRID) [PMID 19322201]; PANK1 (BioGRID) [PMID 19322201]; PANK3 (BioGRID) [PMID 19322201]; PAPOLA (BioGRID) [PMID 19322201]; PAPPA (BioGRID) [PMID 19322201]; PAQR7 (BioGRID) [PMID 19322201]; PARP1 (BioGRID/HPRD) [PMID 15848144, 19322201]; PARP12 (BioGRID) [PMID 19322201]; PARVA (BioGRID) [PMID 19322201]; PATL1 (BioGRID) [PMID 19322201]; PAX5 (BioGRID) [PMID 19322201]; PAXIP1 (BioGRID) [PMID 19322201]; PBDC1 (BioGRID) [PMID 35831314]; PBX1 (BioGRID) [PMID 19322201]; PBX2 (BioGRID) [PMID 19322201]; PCBP1 (BioGRID) [PMID 19322201]; PCBP2 (BioGRID) [PMID 19322201, 26344197]; PCDH9 (BioGRID) [PMID 19322201]; PCF11 (BioGRID) [PMID 29395067]; PCGF2 (BioGRID) [PMID 19322201]; PCGF6 (BioGRID) [PMID 19322201]; PCMTD1 (BioGRID) [PMID 19322201]; PCNP (BioGRID) [PMID 19322201]; PCSK7 (BioGRID) [PMID 19322201]; PDCD4 (BioGRID) [PMID 19322201].
ELAVL1 interacts with PDCD6IP (BioGRID) [PMID 19322201]; PDCD7 (BioGRID) [PMID 19322201]; PDCL (BioGRID) [PMID 19322201]; PDCL3 (BioGRID) [PMID 19322201]; PDE4DIP (BioGRID) [PMID 19322201]; PDE7B (BioGRID) [PMID 19322201]; PDHA1 (IntAct/BioGRID) [PMID 29128334, 34079125]; PDIA4 (BioGRID) [PMID 19322201]; PDSS2 (BioGRID) [PMID 19322201]; PDXK (BioGRID) [PMID 19322201]; PDZD8 (BioGRID) [PMID 19322201]; PEDS1 (BioGRID) [PMID 19322201]; PEDS1-UBE2V1 (BioGRID) [PMID 19322201]; PER2 (BioGRID) [PMID 19322201]; PEX19 (BioGRID) [PMID 19322201]; PEX26 (BioGRID) [PMID 19322201]; PFDN2 (BioGRID) [PMID 19322201]; PFKFB3 (BioGRID) [PMID 19322201]; PFN1 (BioGRID) [PMID 19322201]; PHACTR2 (BioGRID) [PMID 19322201]; PHACTR4 (BioGRID) [PMID 19322201]; PHB1 (BioGRID) [PMID 27025967]; PHC1 (BioGRID) [PMID 19322201]; PHF1 (BioGRID) [PMID 19322201]; PHF21A (BioGRID) [PMID 19322201].
ELAVL1 interacts with PHGDH (IntAct) [PMID 28877994]; PHLDA1 (BioGRID) [PMID 19322201]; PHLPP1 (BioGRID) [PMID 19322201]; PHTF2 (BioGRID) [PMID 19322201]; PHYH (BioGRID) [PMID 19322201]; PI4K2B (BioGRID) [PMID 19322201]; PIAS1 (HPRD) [PMID 15848144]; PIAS3 (BioGRID) [PMID 19322201]; PIAS4 (BioGRID) [PMID 19322201]; PIGA (BioGRID) [PMID 19322201]; PIGM (BioGRID) [PMID 19322201]; PIGN (BioGRID) [PMID 19322201]; PIK3CA (IntAct) [PMID 34591642]; PIM1 (BioGRID) [PMID 19322201]; PIP4K2C (BioGRID) [PMID 19322201]; PITHD1 (BioGRID) [PMID 19322201]; PITPNB (BioGRID) [PMID 19322201]; PJA2 (BioGRID) [PMID 19322201]; PKN2 (BioGRID) [PMID 19322201]; PLAC8 (BioGRID) [PMID 19322201]; PLAU (BioGRID) [PMID 14517288]; PLAUR (BioGRID) [PMID 14517288]; PLCXD1 (BioGRID) [PMID 19322201]; PLD6 (BioGRID) [PMID 19322201]; PLEKHA1 (BioGRID) [PMID 19322201].
ELAVL1 interacts with PLEKHA4 (BioGRID) [PMID 31091453]; PLEKHA5 (BioGRID) [PMID 19322201]; PLEKHA7 (IntAct) [PMID 28877994]; PLEKHF2 (BioGRID) [PMID 19322201]; PLOD1 (BioGRID) [PMID 35831314]; PLS3 (BioGRID) [PMID 35831314]; PM20D2 (BioGRID) [PMID 19322201]; PMAIP1 (BioGRID) [PMID 19322201]; PMP22 (BioGRID) [PMID 19322201]; PNPO (BioGRID) [PMID 19322201]; PNRC1 (BioGRID) [PMID 19322201]; POC5 (IntAct) [PMID 35709258]; POGK (BioGRID) [PMID 19322201]; POLDIP3 (BioGRID) [PMID 29395067]; POLR1F (BioGRID) [PMID 19322201]; POLR2A (BioGRID) [PMID 19322201]; POLR2B (DIP) [PMID 27339988]; POLR2D (BioGRID) [PMID 19322201]; POLR2J (BioGRID) [PMID 17643375]; POLR3F (BioGRID) [PMID 19322201]; POTEKP (BioGRID) [PMID 19322201]; PPFIBP1 (BioGRID) [PMID 19322201]; PPHLN1 (BioGRID) [PMID 19322201, 29395067]; PPIA (BioGRID) [PMID 19322201]; PPIC (BioGRID) [PMID 19322201].
ELAVL1 interacts with PPIL2 (BioGRID) [PMID 29395067]; PPIL3 (BioGRID) [PMID 19322201]; PPIL4 (BioGRID) [PMID 29395067]; PPM1F (BioGRID) [PMID 19322201]; PPP1CA (BioGRID) [PMID 29669786]; PPP1CB (BioGRID) [PMID 19322201]; PPP1CC (BioGRID) [PMID 19322201]; PPP1R12A (BioGRID) [PMID 19322201]; PPP1R2 (BioGRID) [PMID 19322201]; PPP1R3C (BioGRID) [PMID 19322201]; PPP2R1A (BioGRID) [PMID 19322201]; PPP2R2A (BioGRID) [PMID 19322201]; PPP2R2B (IntAct) [PMID 19156129]; PPP2R5E (BioGRID) [PMID 19322201]; PPP3CB (BioGRID) [PMID 19322201]; PPP3R1 (BioGRID) [PMID 19322201]; PPP4C (BioGRID) [PMID 19322201]; PPP6C (BioGRID) [PMID 19322201]; PPP6R3 (BioGRID) [PMID 19322201]; PPTC7 (BioGRID) [PMID 19322201]; PRC1 (BioGRID) [PMID 31586073]; PRCC (BioGRID) [PMID 29395067]; PRDM1 (BioGRID) [PMID 19322201]; PRELID3B (BioGRID) [PMID 19322201]; PREPL (BioGRID) [PMID 19322201].
ELAVL1 interacts with PRIM2 (BioGRID) [PMID 19322201]; PRKAA1 (BioGRID) [PMID 19322201]; PRKAG2 (BioGRID) [PMID 19322201]; PRKAR1A (BioGRID) [PMID 19322201]; PRKAR2A (BioGRID) [PMID 19322201]; PRKCA (BioGRID) [PMID 17392515, 19322201, 23115237]; PRKCD (BioGRID) [PMID 17392515, 18285462, 20086103, 21310943]; PRKCE (BioGRID) [PMID 17392515]; PRKCI (BioGRID) [PMID 19322201]; PRKD2 (BioGRID) [PMID 30652415]; PRKDC (BioGRID/HPRD) [PMID 15848144, 19322201]; PRKN (BioGRID) [PMID 24244333, 35256949, 35509820, 35987950]; PRMT1 (BioGRID) [PMID 29395067, 34728620]; PRMT6 (BioGRID) [PMID 19322201]; PROSER3 (BioGRID) [PMID 19322201]; PRPF3 (BioGRID) [PMID 19322201]; PRPF8 (DIP/HPRD) [PMID 15848144, 21209336]; PRPS2 (BioGRID) [PMID 19322201]; PRR14 (BioGRID) [PMID 19322201]; PRR3 (BioGRID) [PMID 19322201]; PRRC1 (BioGRID) [PMID 19322201]; PRRC2C (BioGRID) [PMID 19322201]; PRRG1 (BioGRID) [PMID 19322201]; PRSS23 (BioGRID) [PMID 19322201]; PRUNE1 (BioGRID) [PMID 19322201].
ELAVL1 interacts with PRXL2C (BioGRID) [PMID 19322201]; PSEN2 (BioGRID) [PMID 21163940]; PSMA3 (BioGRID) [PMID 30009671]; PSMB2 (BioGRID) [PMID 32723828]; PSMD5 (BioGRID) [PMID 19322201]; PSMD9 (BioGRID) [PMID 19322201]; PSME3IP1 (BioGRID) [PMID 19322201]; PSMG3 (BioGRID) [PMID 19322201]; PSPC1 (BioGRID) [PMID 29395067, 35271311]; PTBP1 (IntAct/BioGRID) [PMID 17967866, 22365833, 29395067]; PTBP2 (IntAct/BioGRID) [PMID 19322201, 22365833, 29395067]; PTBP3 (IntAct/BioGRID) [PMID 19322201, 22575643, 29395067]; PTCD3 (BioGRID) [PMID 29395067]; PTDSS1 (BioGRID) [PMID 19322201]; PTEN (BioGRID) [PMID 19322201]; PTGR3 (BioGRID) [PMID 19322201]; PTGS2 (BioGRID) [PMID 17383427, 22544606]; PTHLH (BioGRID) [PMID 19056930]; PTK2 (BioGRID) [PMID 19322201]; PTMA (BIND/BioGRID) [PMID 15861128, 19322201]; PTP4A1 (BioGRID) [PMID 19322201]; PTP4A3 (BioGRID) [PMID 19322201]; PTPN11 (BioGRID) [PMID 19322201]; PUM1 (BioGRID) [PMID 19322201]; PUM2 (BioGRID) [PMID 19322201].
ELAVL1 interacts with PURB (BioGRID) [PMID 19322201]; PUS7 (BioGRID) [PMID 19322201]; PVR (BioGRID) [PMID 19322201]; PWWP3A (BioGRID) [PMID 19322201]; PXDC1 (BioGRID) [PMID 19322201]; PYGB (BioGRID) [PMID 35831314]; QKI (BioGRID) [PMID 19322201, 29395067]; QNG1 (BioGRID) [PMID 19322201]; R3HDM2 (BioGRID) [PMID 19322201]; RAB10 (BioGRID) [PMID 19322201]; RAB11A (BioGRID) [PMID 19322201]; RAB1A (BioGRID) [PMID 19322201]; RAB21 (BioGRID) [PMID 19322201]; RAB22A (BioGRID) [PMID 19322201]; RAB2B (BioGRID) [PMID 19322201]; RAB31 (BioGRID) [PMID 19322201]; RAB5A (BioGRID) [PMID 19322201]; RAB5B (BioGRID) [PMID 19322201]; RAB6A (BioGRID) [PMID 19322201]; RAB7A (BioGRID) [PMID 19322201]; RAB8A (BioGRID) [PMID 19322201]; RABGAP1 (BioGRID) [PMID 19322201]; RABL2A (BioGRID) [PMID 19322201]; RABL2B (BioGRID) [PMID 19322201]; RACK1 (BioGRID) [PMID 26344197].
ELAVL1 interacts with RAD23B (BioGRID) [PMID 19322201]; RAF1 (BioGRID) [PMID 36244648]; RALA (BioGRID) [PMID 19322201]; RAN (BioGRID) [PMID 19322201]; RANBP1 (BioGRID) [PMID 19322201]; RANBP3 (BioGRID) [PMID 19322201]; RAP1A (BioGRID) [PMID 19322201]; RAP2A (BioGRID) [PMID 19322201]; RAP2C (BioGRID) [PMID 19322201]; RAPH1 (BioGRID) [PMID 19322201]; RASL10B (BioGRID) [PMID 19322201]; RASL11A (BioGRID) [PMID 19322201]; RAVER1 (BioGRID) [PMID 19322201, 29395067]; RAVER2 (BioGRID) [PMID 29395067]; RBBP4 (BioGRID) [PMID 19322201]; RBBP5 (BioGRID) [PMID 19322201]; RBFOX2 (IntAct/BioGRID) [PMID 19322201, 22365833]; RBL2 (BioGRID) [PMID 19322201]; RBM10 (BioGRID) [PMID 29395067]; RBM12 (BioGRID) [PMID 29395067]; RBM14 (BioGRID) [PMID 19322201, 35271311]; RBM14-RBM4 (BioGRID) [PMID 19322201]; RBM15 (BioGRID) [PMID 19322201]; RBM17 (BioGRID) [PMID 19322201]; RBM20 (BioGRID) [PMID 29395067].
ELAVL1 interacts with RBM25 (BioGRID) [PMID 19322201]; RBM26 (BioGRID) [PMID 29395067]; RBM27 (BioGRID) [PMID 29395067]; RBM3 (BioGRID) [PMID 18427544, 26472337, 29395067]; RBM33 (BioGRID) [PMID 19322201, 29395067]; RBM39 (BioGRID) [PMID 28302793, 35271311]; RBM45 (IntAct/BioGRID) [PMID 26979993]; RBM47 (BioGRID) [PMID 19322201, 29395067]; RBM4B (BioGRID) [PMID 19322201]; RBM5 (BioGRID) [PMID 29395067]; RBM6 (BioGRID) [PMID 29395067]; RBMS1 (BioGRID) [PMID 29395067]; RBMX (BioGRID) [PMID 35271311]; RBMX2 (BioGRID) [PMID 19322201]; RBPJ (BioGRID) [PMID 19322201]; RBX1 (BioGRID) [PMID 19322201, 30349055]; RC3H1 (BioGRID) [PMID 30209976]; RC3H2 (BioGRID) [PMID 19322201, 30209976]; RCC2 (BioGRID) [PMID 19322201]; RCHY1 (BioGRID) [PMID 34091597]; RCOR3 (BioGRID) [PMID 19322201]; RDH10 (BioGRID) [PMID 19322201]; RDH5 (BioGRID) [PMID 19322201]; RDX (BioGRID) [PMID 19322201]; RECQL4 (BioGRID) [PMID 29229926].
ELAVL1 interacts with REEP1 (BioGRID) [PMID 19322201]; RERE (BioGRID) [PMID 19322201]; REST (BioGRID) [PMID 27976729]; RET (BioGRID) [PMID 19322201]; RETREG3 (BioGRID) [PMID 19322201]; REXO1 (BioGRID) [PMID 19322201]; RFWD3 (BioGRID) [PMID 19322201]; RHNO1 (BioGRID) [PMID 19322201]; RHOB (BioGRID) [PMID 19322201]; RHOF (BioGRID) [PMID 19322201, 31871319]; RHOQ (BioGRID) [PMID 19322201]; RHOV (BioGRID) [PMID 31871319]; RICTOR (BioGRID) [PMID 19322201, 29059166]; RIMOC1 (BioGRID) [PMID 19322201]; RIN2 (BioGRID) [PMID 19322201]; RIN3 (BioGRID) [PMID 32552912]; RIOK1 (BioGRID) [PMID 19322201, 29384474]; RIOK3 (BioGRID) [PMID 19322201]; RMDN3 (BioGRID) [PMID 22939629]; RNASEH1 (BioGRID) [PMID 19322201]; RNF113A (BioGRID) [PMID 35819319]; RNF115 (BioGRID) [PMID 19322201]; RNF122 (BioGRID) [PMID 19322201]; RNF138 (BioGRID) [PMID 19322201]; RNF141 (BioGRID) [PMID 19322201].